Transcription factor: ZBTB9 (zinc finger and BTB domain containing 9)
Species: Homo sapiens
Database: ChEA3, Enrichr query co-occurrence library
Content: the 300 genes that most often appear with the factor in gene lists submitted for enrichment analysis

Co-occurring genes (298):
POLR1B, NCOA3, FEM1C, EGR1, LRIG1, BHLHE40, HOOK2, CHD6, POLR1G, B3GNT2, CTDSP2, AURKB, PKN1, PXDN, EPRS1, HHAT, DUSP12, GDF15, RRS1, DDIT4, BRD2, PDPK1, CDKN1A, HOOK1, FOS,
MYC, TXNIP, TRAF3, PRNP, LONP1, MRPS12, E2F3, TGIF1, HMGA1, ITM2C, TRIM27, JUN, TRIB1, SGK1, TNFRSF21, MELTF, GADD45B, DDX21, SMIM29, DDOST, NEURL1, HSPA8, DUSP6, KIFC1, POLR2D,
PTP4A3, PITRM1, NOP56, CHEK2, TWNK, SMAD7, TUBB2A, ITPR3, MCL1, CITED2, CELSR1, CHD7, SOX4, ABCF1, NOLC1, POLR1C, ID3, SRCAP, PPRC1, WDR46, GNPDA1, SIK1, DNPEP, COLEC11, MRTFA,
PRKCSH, MKNK2, TINAGL1, NOL6, HSP90AB1, PIGU, GATD3, FANCA, DHX15, CISD2, WEE1, CDC25A, KLF9, PLPPR3, GEMIN4, SLC25A25, FZD9, CDK5R1, ABCB1, SOCS3, BTG2, POPDC1, BTG1, WDR4, VARS1,
HECA, BCL6, RRP12, RGS2, MRPS7, NFIA, DHX8, MAT2A, MLF2, AXIN2, JUNB, ZMIZ1, SEH1L, E2F5, CEBPZ, CCND1, RBM14, HNRNPU, MAFB, GTPBP4, ID1, ZFP36L2, SLC2A1, FLNB, MRPL41,
DUSP4, SOCS2, CDC6, MAP3K1, DUSP5, CBX4, FNBP1L, ARID1A, IGF1R, SMAD3, TSC22D1, ACTB, BCL11A, KLF6, RSL1D1, TCF7L2, ARHGEF3, ABLIM1, NOP2, UBTF, PHLDA1, RUNX1, SRSF3, URB2, PPP1R15B,
FASN, PPP1R10, BYSL, NOP58, POLR1E, KLF4, PSAT1, BMAL1, UTP4, ZFHX3, ARID5B, LEMD2, LCOR, CDCA4, JARID2, OSER1, GNL3, CCN2, DDR2, HDAC4, UGCG, DPYSL2, FKBP5, NPPC, SPRY1,
DPH2, DLEC1, IRF2BP2, SLC29A1, SYNGAP1, RPF2, SLC38A1, NAT10, CEBPB, SRSF7, SERPINB8, GPATCH4, LOXL2, UNG, CSRNP1, IRF1, KPNB1, BIRC5, RHOB, HOMER1, RRP1B, ST3GAL1, ABCG1, IER3, NR4A2,
CSE1L, FOXP1, KIF23, TOB1, NOL11, KLF10, MDC1, GSE1, CHD9, ZFP36L1, VRK1, MCM10, DHCR7, PRDM1, RRM2, MTSS1, CDC5L, NECTIN1, FOXO1, PIK3R1, CUTA, NR4A1, NAA15, IER2, CADM1,
LRATD2, XPO5, KDM5B, VSIG2, USP3, ABTB3, MIDN, SATB1, NEDD4L, UCK2, CPNE1, PRMT6, GADD45A, PLK2, RANGAP1, STK38, LFNG, AHNAK, PTPRS, DHX37, CTBP2, SMARCC1, KHSRP, PTBP1, SLC25A21,
FNDC3B, CCNA2, BCL9, KPNA2, FADS1, ENC1, MYO10, CDCA5, SLC39A10, RCC2, UTP3, HNRNPF, CCNE1, IRS2, MED20, HSPA9, FEN1, FAM117B, MCM3, NABP1, ARHGEF2, KIF2C, SLC2A3, FGFR1, PIK3IP1,
NUP153, EHMT2, NAV2, EGR2, CCNB1, FANCE, RGL2, SPRY4, ETV5, ARID3B, EFNA2, BCL2L11, MCM5, BCLAF1, PPM1H, EGLN3, ZHX2, VEGFA, LMNB1, LGALSL, CCDC86, SNAPC4, CLP1
